Organism: Homo sapiens
Source: miEAA, GO Annotations indirect mature

microRNAs (100):
- hsa-let-7b-5p
- hsa-miR-1228-3p
- hsa-miR-124-3p
- hsa-miR-1273h-5p
- hsa-miR-149-3p
- hsa-miR-1827
- hsa-miR-194-5p
- hsa-miR-204-5p
- hsa-miR-211-5p
- hsa-miR-214-5p
- hsa-miR-24-3p
- hsa-miR-26a-5p
- hsa-miR-26b-5p
- hsa-miR-30b-3p
- hsa-miR-30c-1-3p
- hsa-miR-30c-2-3p
- hsa-miR-3122
- hsa-miR-3148
- hsa-miR-3171
- hsa-miR-3190-5p
- hsa-miR-3192-3p
- hsa-miR-3192-5p
- hsa-miR-342-3p
- hsa-miR-3689a-3p
- hsa-miR-3689b-3p
- hsa-miR-3689c
- hsa-miR-3689d
- hsa-miR-377-5p
- hsa-miR-379-3p
- hsa-miR-3913-5p
- hsa-miR-3926
- hsa-miR-3938
- hsa-miR-411-3p
- hsa-miR-4267
- hsa-miR-4284
- hsa-miR-4293
- hsa-miR-4464
- hsa-miR-4470
- hsa-miR-4502
- hsa-miR-450a-1-3p
- hsa-miR-4537
- hsa-miR-455-3p
- hsa-miR-4649-3p
- hsa-miR-4722-5p
- hsa-miR-4728-5p
- hsa-miR-4748
- hsa-miR-4755-5p
- hsa-miR-4762-3p
- hsa-miR-4768-3p
- hsa-miR-4780
- hsa-miR-4786-5p
- hsa-miR-4804-3p
- hsa-miR-490-3p
- hsa-miR-5006-3p
- hsa-miR-5186
- hsa-miR-548ac
- hsa-miR-548as-3p
- hsa-miR-548bb-3p
- hsa-miR-548d-3p
- hsa-miR-548h-3p
- hsa-miR-548s
- hsa-miR-548z
- hsa-miR-590-3p
- hsa-miR-6086
- hsa-miR-6124
- hsa-miR-6134
- hsa-miR-623
- hsa-miR-627-3p
- hsa-miR-6499-3p
- hsa-miR-6513-5p
- hsa-miR-6514-3p
- hsa-miR-6516-5p
- hsa-miR-665
- hsa-miR-6724-5p
- hsa-miR-6771-3p
- hsa-miR-6773-5p
- hsa-miR-6779-5p
- hsa-miR-6780a-5p
- hsa-miR-6780b-3p
- hsa-miR-6785-5p
- hsa-miR-6788-5p
- hsa-miR-6799-5p
- hsa-miR-6808-5p
- hsa-miR-6811-3p
- hsa-miR-6847-3p
- hsa-miR-6849-3p
- hsa-miR-6851-5p
- hsa-miR-6854-5p
- hsa-miR-6880-5p
- hsa-miR-6883-5p
- hsa-miR-6893-5p
- hsa-miR-7106-5p
- hsa-miR-7162-3p
- hsa-miR-7847-3p
- hsa-miR-7851-3p
- hsa-miR-7977
- hsa-miR-887-5p
- hsa-miR-9-5p
- hsa-miR-940
- hsa-miR-942-3p

microRNA set: CoA pyrophosphatase activity (GO:0010945)
